Organism: Homo sapiens
Source: GenCC gene-disease validity submissions

Genes (1):
- FHL1 (four and a half LIM domains 1): strong (x-linked, Labcorp Genetics (formerly Invitae)) PMID:18179888 PMID:18179901

Disease: myopathy, reducing body, X-linked, early-onset, severe
Identifier: MONDO:0010414
